Organism: Drosophila melanogaster
Source: FlyBase phenotype annotations (phenotypic class, or the anatomical structure affected)

Genes whose perturbation gives this phenotype (1):
- Pburs (Partner of Bursicon): Pburs<exc> PMID:22593051

Phenotype: pharate adult
The developing adult after pupal-adult apolysis, i.e. from stage P8 (when yellow eye color first becomes visible through the pupal case), to eclosion.
Identifier: FBbt:00006011
Parent terms: is a organism
